Organism: Mus musculus
Source: Rat Genome Database disease ontology annotations
Evidence codes: IDA direct assay; IEP expression pattern; IMP mutant phenotype; ISO sequence orthology

Genes annotated directly (35):
- Aicda (activation-induced cytidine deaminase): IEP PMID:31001826; IMP PMID:31001826
- Ccl4 (C-C motif chemokine ligand 4): ISO PMID:21991751
- Ccr2 (C-C motif chemokine receptor 2): IEP PMID:24818662; IMP PMID:24818662
- Ccr3 (C-C motif chemokine receptor 3): ISO PMID:15379987
- Ccr5 (C-C motif chemokine receptor 5): treatment, IMP PMID:24617012
- Cd163 (CD163 antigen): exacerbates, ISO PMID:28355218
- Cd40 (CD40 antigen): treatment, IMP PMID:14573667
- Cd40lg (CD40 ligand): IMP PMID:14573667
- Crp (C-reactive protein, pentraxin-related): ISO from CTD PMID:10467834
- Csf2 (colony stimulating factor 2 (granulocyte-macrophage)): ISO from CTD PMID:17404324 | treatment, ISO PMID:8035028
- Cxcl10 (C-X-C motif chemokine ligand 10): IEP PMID:16239557
- Cxcl15 (C-X-C motif chemokine ligand 15): ISO from CTD PMID:22461696 | susceptibility, ISO PMID:25821028 | treatment, ISO PMID:32984951
- H2-Aa (histocompatibility 2, class II antigen A, alpha): ISO from CTD PMID:23291585 | susceptibility, ISO PMID:23291585
- H2-Eb1 (histocompatibility 2, class II antigen E beta): ISO from CTD PMID:23291585
- Hmox1 (heme oxygenase 1): ISO from CTD PMID:22461696 | treatment, ISO PMID:23729024
- Ifng (interferon gamma): ISO from CTD PMID:1901333 | treatment, IDA PMID:3104456; IEP PMID:27999013
- Il10 (interleukin 10): ISO from CTD PMID:15716043; ISO PMID:29745990
- Il10ra (interleukin 10 receptor, alpha): ISO from CTD PMID:15716043
- Il18 (interleukin 18): susceptibility, IMP PMID:16879623
- Il1b (interleukin 1 beta): ISO from CTD PMID:17404324
- Il27 (interleukin 27): IEP PMID:27245409
- Il2rb (interleukin 2 receptor, beta chain): susceptibility, ISO PMID:17108990
- Il6 (interleukin 6): ISO from CTD PMID:17404324
- Irf5 (interferon regulatory factor 5): IEP PMID:30067973; IMP PMID:32038622
- Lta (lymphotoxin A): IMP PMID:15579454 | severity, ISO PMID:12438370
- Ltb (lymphotoxin B): IMP PMID:12115620
- Mbl2 (mannose-binding lectin (protein C) 2): ISO PMID:17357060; ISO PMID:26297290 | disease progression, ISO PMID:17357060 | susceptibility, ISO PMID:22995279; ISO PMID:26297290
- Mir155 (microRNA 155): IMP PMID:31182615
- Mir21a (microRNA 21a): treatment, IEP PMID:31608064
- Nfe2l2 (nuclear factor, erythroid derived 2, like 2): treatment, ISO PMID:23729024
- Pik3cd (phosphatidylinositol-4,5-bisphosphate 3-kinase catalytic subunit delta): treatment, IMP PMID:27999013
- Slc11a1 (solute carrier family 11 (proton-coupled divalent metal ion transporters), member 1): ISO from CTD PMID:16597321; ISO PMID:17067929
- Stat4 (signal transducer and activator of transcription 4): IMP PMID:24242758
- Tlr2 (toll-like receptor 2): disease progression, IMP PMID:23589575
- Tnf (tumor necrosis factor): IMP PMID:15579454; ISO from CTD PMID:1901333 | severity, ISO PMID:12438370

Disease: visceral leishmaniasis
A leishmaniasis that is the most severe form of the disease caused by protozoan parasites of the Leishmania genus, resulting in the infection of the internal organs such as liver, spleen and bone marrow. The symptoms include fever, weight loss, and an enlarged spleen and liver.
Identifier: DOID:9146
Synonyms: black fever; infection by visceral leishmaniasis; kala azar
Parent terms: is a bone disease; is a splenic disease; is a liver disease; is a leishmaniasis
